Organism: Homo sapiens
Source: miEAA, miRTarBase mature

microRNAs (74):
hsa-miR-3180-5p, hsa-miR-4796-3p, hsa-miR-548az-5p, hsa-miR-320a-3p, hsa-miR-1255a, hsa-miR-519d-3p, hsa-miR-623, hsa-miR-98-5p, hsa-miR-132-3p, hsa-miR-204-5p, hsa-miR-20a-5p, hsa-miR-20b-5p, hsa-let-7b-5p, hsa-miR-211-5p, hsa-miR-519a-3p, hsa-miR-7844-5p, hsa-miR-526b-3p, hsa-miR-605-5p, hsa-miR-4446-5p, hsa-miR-548ao-5p, hsa-miR-1255b-5p, hsa-miR-6832-3p, hsa-miR-143-5p, hsa-miR-5011-3p, hsa-miR-505-3p,
hsa-miR-106b-5p, hsa-miR-4755-5p, hsa-let-7e-5p, hsa-miR-5006-3p, hsa-miR-130b-3p, hsa-miR-4458, hsa-miR-106a-5p, hsa-miR-548ax, hsa-miR-4275, hsa-miR-93-5p, hsa-miR-22-5p, hsa-miR-519c-3p, hsa-miR-3937, hsa-miR-1911-3p, hsa-miR-17-5p, hsa-miR-10a-5p, hsa-miR-202-3p, hsa-miR-4673, hsa-miR-548t-5p, hsa-miR-92a-3p, hsa-miR-10b-5p, hsa-miR-490-5p, hsa-miR-4645-5p, hsa-miR-5584-3p, hsa-miR-21-5p,
hsa-miR-4436b-5p, hsa-miR-519b-3p, hsa-miR-4733-3p, hsa-miR-4277, hsa-miR-4500, hsa-let-7g-5p, hsa-let-7a-5p, hsa-miR-597-5p, hsa-let-7f-5p, hsa-miR-548ah-5p, hsa-miR-498-5p, hsa-miR-3129-3p, hsa-miR-335-5p, hsa-miR-3609, hsa-miR-361-5p, hsa-miR-6744-5p, hsa-let-7i-5p, hsa-let-7d-5p, hsa-miR-676-5p, hsa-miR-3124-3p, hsa-miR-4735-5p, hsa-miR-592, hsa-miR-5583-5p, hsa-let-7c-5p

microRNA set: EPHA4
